Organism: Homo sapiens
Source: Harmonizome dataset Pathway Commons Protein-Protein Interactions
Set type: interacting protein
Association: protein-protein associations from low-throughput or high-throughput protein-protein interaction data
Measurement: association by data aggregation

Genes (23):
UBC, MALT1, TRAF2, RIGI, MAVS, UBE4A, TRAF6, BRCA1, TP53, SMAD2, ZZEF1, CASP8, STAT1, BAG6, OAS3, NCAPH, HSP90AA1, RIPK2, STX8, HSP90AB1, PDS5A, TRIOBP, ZDHHC17

Gene set: HECTD3
HECT domain containing E3 ubiquitin protein ligase 3. The protein encoded by this gene transfers ubiquitin from an E2 ubiquitin-conjugating enzyme to targeted substrates, leading to the degradation of those substrates. The encoded protein has been shown to transfer ubiquitin to TRIOBP to facilitate cell cycle progression, and to STX8. [provided by RefSeq, Dec 2012] (NCBI Entrez Gene Database, 79654)
Link: http://www.ncbi.nlm.nih.gov/gene/79654
